Organism: Homo sapiens
Source: miEAA, miRTarBase mature

microRNAs (2):
hsa-miR-215-5p, hsa-miR-192-5p

microRNA set: UPP1
